Organism: Homo sapiens
Source: KEA3, The Kinase Library library
Content: substrates predicted from peptide-array kinase motifs

Predicted substrates (801):
AADAC, ACTA2, ACTG2, ACTN1, ACTN2, ACTN3, ACTN4, ADAM17, ADD3, AHNAK, AJM1, AK2, AKAP11, AKAP12, AKAP13, AKAP9, AKNA, AKR1A1, ALDH7A1, ALS2, AMOTL2, ANK3, ANKIB1, ANXA6, AP3D1,
APC, APLF, APOBEC3F, APRT, AQP4, ARAF, ARAP1, ARFGAP2, ARFGAP3, ARHGAP11A, ARHGAP19, ARHGAP23, ARHGAP30, ARHGAP5, ARHGEF11, ARHGEF12, ARHGEF16, ARHGEF18, ARHGEF28, ASAP2, ASPHD1, ATAD2, ATP11C, ATP2B1, ATP2B4,
ATP5F1A, ATP5MF-PTCD1, ATP6V1C1, ATP6V1H, ATP7A, ATP8B1, ATP8B4, ATRIP, BAG2, BCAR3, BCAS3, BCOR, BIRC6, BLM, BLNK, BMPER, BMS1, BMX, BNIP3, BNIP3L, BOD1L1, BOK, BRCA1, BRD7, BSN,
C5AR1, CA2, CACNA1C, CACNB2, CADPS, CAMSAP2, CANT1, CAPN1, CAPN2, CAPRIN1, CASP9, CASR, CAVIN2, CBL, CCDC50, CCDC6, CCDC61, CCDC85C, CCDC88A, CCDC88C, CCNY, CCNYL1, CCSER2, CD19, CD300A,
CDC25B, CDC37, CDC42EP4, CDC73, CDCA2, CDK12, CDK17, CDK18, CDKL5, CDKN1A, CDR2, CDR2L, CENPF, CEP170, CEP55, CEP68, CERT1, CFDP1, CHD4, CHD7, CHD8, CHEK1, CHERP, CHMP1A, CHUK,
CIZ1, CLASP1, CLASP2, CLIP4, CLK3, CLMP, CLNS1A, CLTC, CNN2, CNTRL, COBL, COP1, CREBZF, CRIP2, CRYAB, CTAG1A, CTAG1B, CTDSPL2, CTNNB1, CTNND1, CTTNBP2, CUEDC1, CWC22, CXADR, CYBB,
CYLD, DAB2IP, DACT3, DAPK1, DAPK2, DAPP1, DAZAP1, DBI, DCAF7, DCXR, DDX28, DDX3X, DDX54, DDX59, DEF6, DENND1B, DENND4C, DGKZ, DHX36, DLG5, DMXL1, DNMT1, DNPEP, DNTTIP2, DOCK4,
DOCK6, DOCK7, DOCK8, DOP1A, DPYSL5, DRD3, DSP, DTL, DTX2, DUOX1, DUSP16, DVL3, E2F1, EDC3, EEF1B2, EEF2K, EEPD1, EGR1, EHBP1, EIF2AK4, EIF2S2, EIF4G1, EIF5A, EIF5A2, EIF5AL1,
EIF6, EMD, EML3, ENDOG, ENTREP3, EPHA3, EPN3, EPRS1, EPS15L1, EPSTI1, ERCC6L, ETAA1, EXOC3L4, EXOSC2, EXPH5, FADD, FAM110A, FAM117B, FAM120A, FAM120C, FAM171A1, FAM171A2, FAM171B, FANCD2, FANCM,
FBN1, FBXW7, FCMR, FGF23, FH, FKBP4, FLNA, FLT3, FNIP1, FOXO1, FOXO3, FRMD4B, FRMD6, FYB1, G6PD, GAB2, GABRB2, GALNT7, GARNL3, GAS2L1, GCG, GCN1, GCOM1, GEM, GEMIN8,
GFAP, GGCT, GIGYF1, GIGYF2, GIT2, GLCCI1, GMPR2, GNA15, GNL3L, GOLGA3, GPHN, GPR161, GPR18, GPSM2, GRIN2A, GTF2B, GTF3C1, H2BC10, H2BC12, H2BC12L, H2BC13, H2BC14, H2BC15, H2BC18, H2BC21,
H2BC26, H2BC4, H2BC5, H2BC6, H2BC7, H2BC8, H2BC9, HAUS8, HDAC7, HDAC8, HECTD1, HIPK2, HMGB1, HMGB2, HMGCR, HNF4A, HNRNPA2B1, HNRNPK, HOOK1, HP1BP3, HPF1, HPS5, HSF1, HSH2D, HSP90AB1,
HSP90B1, HSPA1A, HSPA1B, HSPA1L, HSPA2, HSPA4L, HSPA6, HSPA8, IBTK, ICAM3, ID3, IKBKB, IL1RAP, INCENP, ING1, INPP5E, INPP5F, IQCE, IQGAP2, IQSEC1, IRF4, IRF7, IRS1, IRS4, ITGB2,
ITPRID2, JRK, JUN, KANK1, KATNIP, KCNA5, KCNH2, KCNJ16, KCNK3, KCNN3, KCNN4, KCTD15, KDM1A, KDM3B, KIAA1217, KIAA1614, KIF11, KIF20B, KLC2, KMT2E, KNL1, L3MBTL3, LGALS1, LIMA1, LIN9,
LLGL1, LLGL2, LMBRD2, LMNB1, LMO7, LRBA, LRCH3, LRIG3, LSM12, LSMEM1, LSR, LUZP1, LXN, LY75, LYSMD1, LZTS1, MACC1, MAD1L1, MADD, MALT1, MAP1LC3A, MAP2K1, MAP2K2, MAP3K20, MAP3K9,
MAP4K2, MAP4K5, MAP7D1, MARCKSL1, MARK1, MARK2, MARK3, MAST2, MAST4, MASTL, MATR3, MAVS, MCMBP, MCU, MDC1, MED13, MED13L, MEN1, METTL3, MGLL, MIA3, MICAL3, MKI67, MLPH, MON1A,
MPRIP, MRE11, MSH2, MSI2, MTCL2, MTDH, MTFR1L, MTRR, MTUS1, MX1, MYC, MYG1, MYH1, MYH13, MYH2, MYH3, MYH4, MYH6, MYH7, MYH8, MYL2, MYLK, MYO5B, MYO7B, MYO9B,
MYOF, MYOM3, N4BP2, NACA, NADK2, NAV2, NAV3, NBAS, NCAPH, NCAPH2, NCBP2, NCKAP1L, NCKAP5L, NCOA2, NET1, NFIC, NGEF, NIFK, NIPBL, NKD2, NKTR, NME2, NOAZFP, NOL10, NOL7,
NOM1, NOP14, NOP56, NOP58, NOS1, NOTCH2, NR3C1, NRAS, NSFL1C, NSRP1, NT5C3A, NUMA1, NUP153, NUP88, OAS2, OGFR, OPTN, OSBP, OSBPL10, OSTM1, P2RY1, PACS2, PAGE2, PALM3, PANK4,
PARD3, PBRM1, PCLO, PCM1, PCNT, PCNX1, PCYT1A, PCYT1B, PDE4D, PDE7B, PDLIM1, PDLIM5, PDZD2, PFKM, PFKP, PFN1, PGAM1, PGAM4, PGLS, PI4K2A, PI4KA, PI4KB, PIN4, PITPNM1, PITPNM2,
PITPNM3, PJA2, PKLR, PKP1, PKP2, PKP3, PLCD3, PLEC, PLEKHA1, PLEKHA2, PLEKHA3, PLEKHA5, PLEKHA7, PLEKHM3, PLEKHO1, PLEKHO2, PLIN5, PLK1, PLN, PLPPR4, PMS2, PNISR, POLR1C, POLR2M, POU2F1,
PPFIBP1, PPHLN1, PPIA, PPL, PPP1R12A, PPP1R18, PPP1R3A, PPP1R8, PPP2R5A, PPP6R3, PPWD1, PRAG1, PRAM1, PRICKLE2, PRKAB1, PRKAR2A, PRM1, PRP4K, PRPF31, PRPF8, PRPSAP2, PRR5, PRRC2C, PRRT3, PSAT1,
PSD, PSMD2, PTCD1, PTGER4, PTPN1, PTPN13, PVALB, PXN, PYGL, PYGM, RAB11FIP1, RAB11FIP2, RAB11FIP5, RAB14, RAB42, RAF1, RAI1, RAMAC, RANBP2, RAP1GAP, RAP2A, RAP2B, RAP2C, RAPGEF3, RASAL2,
RASGRP2, RBIS, RBM10, RBM14, RBM15, RBMY1A1, RBMY1C, RBMY1D, RBMY1E, RCOR1, RCSD1, REEP3, REM2, REPS1, RFFL, RGCC, RGL2, RGS18, RGS3, RHOBTB3, RICTOR, RIF1, RIMS1, RIMS2, RIOK2,
RIPK1, RIPOR2, RIPOR3, RNF11, RNF214, RNF222, RNF40, ROBO4, RPA1, RPL24, RPL31, RPL4, RPSA, RPTOR, RRAD, RRBP1, RSBN1, RUNX1, RUSC2, S100A14, SACK1B, SACM1L, SACS, SAMSN1, SART1,
SATB2, SCAF4, SCART1, SCYL1, SCYL2, SDHA, SEC23B, SEC61A1, SELENON, SELL, SEMA6B, SENP1, SEPTIN1, SERPINB1, SETMAR, SF1, SF3B1, SGTB, SH2D3A, SH2D5, SH3BP4, SHANK3, SHC1, SIGIRR, SIGLEC7,
SIPA1, SIPA1L3, SIRT7, SLAIN1, SLBP, SLC12A2, SLC14A2, SLC16A3, SLC22A16, SLC24A2, SLC2A1, SLC38A1, SLC39A3, SLC39A4, SLC43A2, SLC45A4, SLC4A10, SLC4A1AP, SLC4A4, SLC5A5, SLC5A6, SLC9A3, SLC9A5, SLF2, SNAPIN,
SNRNP200, SNX30, SNX6, SPAG5, SPEG, SPTBN1, SRGAP2, SRRM2, SRSF1, SRSF10, SSH3, STIM1, STK11IP, STK38, STX8, STXBP6, SUGT1, SUN2, SUPT20H, SURF2, SV2A, SVIL, SYK, SYN1, SYN2,
SYN3, SYNE2, SYNJ1, SYNM, SYNPO, SYNRG, SYTL4, SZT2, TAGLN, TAGLN2, TANC1, TANC2, TBC1D10A, TBC1D13, TBC1D22B, TBC1D23, TBC1D9B, TBX15, TC2N, TCF20, TGFB1I1, THEMIS, THEMIS2, TIAM2, TICRR,
TJP1, TJP2, TJP3, TMEM209, TMEM63B, TMEM9B, TNC, TNS1, TOB1, TOMM34, TOP1, TP53BP1, TP53RK, TP63, TPD52L2, TPX2, TRA2A, TRA2B, TRAPPC14, TRIM25, TRIM32, TRPA1, TRPV4, TRPV6, TTN,
TVP23B, TXLNG, UBE2O, UBE4B, UBIAD1, UBR5, UIMC1, UPF1, USP25, USP3, USP5, USP6NL, UTP14A, VANGL1, VCL, VCP, VHL, VIM, VPS13D, WASHC2A, WASHC2C, WDFY3, WDHD1, WDR47, WNK1,
WNK2, XPO1, XRCC5, XRCC6, YEATS2, YTHDC2, ZBED1, ZBTB35, ZBTB44, ZC3H13, ZCCHC17, ZFC3H1, ZFYVE9, ZMYND8, ZNF148, ZNF235, ZNF267, ZNF318, ZNF326, ZNF337, ZNF561, ZNF608, ZNF668, ZNRF1, ZRANB1,
ZRANB2

Kinase: HUNK (hormonally up-regulated Neu-associated kinase)
